# pronephric duct morphogenesis

Organism: Danio rerio
Source: Gene Ontology annotations
Aspect: biological process
Evidence codes: IGI genetic interaction; IMP mutant phenotype

The process in which the anatomical structures of the pronephric duct are generated and organized. The pronephric duct collects the filtrate from the pronephric tubules and opens to the exterior of the kidney.

Genes annotated directly (5):
- inpp5b (inositol polyphosphate-5-phosphatase B): acts upstream of or within, IMP PMID:23805271
- ift56 (intraflagellar transport 56): acts upstream of or within, IMP PMID:22718903
- irx3b (iroquois homeobox 3b): acts upstream of or within, IGI with ZFIN:ZDB-GENO-070802-3, ZFIN:ZDB-MRPHLNO-110815-1, ZFIN:ZDB-MRPHLNO-110815-2 PMID:21761484; IMP PMID:21761484
- slc12a3 (solute carrier family 12 member 3): acts upstream of or within, IMP PMID:25401745
- stx16 (syntaxin 16): acts upstream of or within, IMP PMID:23626741

Identifier: GO:0039023
Parent terms: is a nephric duct morphogenesis; part of pronephric duct development; part of pronephros morphogenesis
